# Delavirdine

Organism: Homo sapiens
Source: DSigDB
Evidence: approved drug, ChEMBL activity

Targets (5):
- ABCB1 (ATP binding cassette subfamily B member 1)
- ABCC1 (ATP binding cassette subfamily C member 1 (ABCC1 blood group))
- ABCC2 (ATP binding cassette subfamily C member 2)
- ABCC3 (ATP binding cassette subfamily C member 3)
- ABCG2 (ATP binding cassette subfamily G member 2 (JR blood group))
